Organism: Mus musculus
Source: Alliance of Genome Resources disease annotations
Evidence codes: IEA electronic annotation

Associated genes (1):
- Ivns1abp (influenza virus NS1A binding protein): implicated via orthology, IEA based on IVNS1ABP (Hsa)

Disease: immunodeficiency 70
A combined T cell and B cell immunodeficiency characterized by decreased CD4+ T cells, decreased CD19+ B cells, recurrent bacterial infections, and severe cutaneous warts on the hands, feet, and face that has material basis in heterozygous mutation in the IVNS1ABP gene on chromosome 1q25.3.
Identifier: DOID:0112005
Synonyms: IMD70
Parent terms: is a autosomal dominant disease; is a combined T cell and B cell immunodeficiency
